Set: C20orf11
Species: Homo sapiens
Database: Enrichr library BioPlex 2017
Set type: proteins that physically interact with the named protein or belong to its complex
Resource: http://bioplex.hms.harvard.edu/

Genes (17):
BMP1, CCDC120, CRIPTO, GPS2, INSL6, JPH4, LILRB4, MMP7, MRPL4, NDUFS6, PIGT, PRG2, PRG3, PRICKLE3, RMND5A, SPINK7, TIGD5
